# negative regulation of nitrosative stress-induced intrinsic apoptotic signaling pathway

Organism: Rattus norvegicus
Source: Gene Ontology annotations
Aspect: biological process
Evidence codes: IEA electronic annotation; ISO sequence orthology

Any process that stops, prevents or reduces the frequency, rate or extent of intrinsic apoptotic signaling pathway in response to nitrosative stress.

Genes annotated directly (2):
- Dnaja1 (DnaJ heat shock protein family (Hsp40) member A1): involved in, IEA; ISO
- Park7 (Parkinsonism associated deglycase): involved in, ISO

Identifier: GO:1905259
Synonyms: down regulation of intrinsic apoptotic signaling pathway in response to nitrosative stress; down regulation of nitrosative stress-induced intrinsic apoptotic signaling pathway; down-regulation of intrinsic apoptotic signaling pathway in response to nitrosative stress; down-regulation of nitrosative stress-induced intrinsic apoptotic signaling pathway; downregulation of intrinsic apoptotic signaling pathway in response to nitrosative stress; downregulation of nitrosative stress-induced intrinsic apoptotic signaling pathway
Parent terms: is a regulation of nitrosative stress-induced intrinsic apoptotic signaling pathway; is a negative regulation of intrinsic apoptotic signaling pathway
Regulates: negatively regulates intrinsic apoptotic signaling pathway in response to nitrosative stress
